Organism: Homo sapiens
Source: Enrichr library Virus-Host PPI P-HIPSTer 2020
Set type: human proteins that interact, or are predicted to interact, with a virus or viral protein
Resource: http://phipster.org/

Genes (97):
- A8MT79
- ADRB2 (adrenoceptor beta 2)
- ALPK2 (alpha kinase 2)
- ALPK3 (alpha kinase 3)
- APP (amyloid beta precursor protein)
- ARHGEF4 (Rho guanine nucleotide exchange factor 4)
- ATM (ATM serine/threonine kinase)
- B2M (beta-2-microglobulin)
- BRCA1 (BRCA1 DNA repair associated)
- CADM2 (cell adhesion molecule 2)
- CD8A (CD8 subunit alpha)
- CEACAM16 (CEA cell adhesion molecule 16, tectorial membrane component)
- CEACAM21 (CEA cell adhesion molecule 21)
- CRTAM (cytotoxic and regulatory T cell molecule)
- CSNK2A1 (casein kinase 2 alpha 1)
- DTX3 (deltex E3 ubiquitin ligase 3)
- EGFR (epidermal growth factor receptor)
- EP300 (EP300 lysine acetyltransferase)
- ESAM (endothelial cell adhesion molecule)
- ESR1 (estrogen receptor 1)
- EZR (ezrin)
- FER (FER tyrosine kinase)
- FGFR4 (fibroblast growth factor receptor 4)
- FLNA (filamin A)
- FN1 (fibronectin 1)
- GRB2 (growth factor receptor bound protein 2)
- HLA-A (major histocompatibility complex, class I, A)
- HLA-B (major histocompatibility complex, class I, B)
- HLA-C (major histocompatibility complex, class I, C)
- HLA-DMA (major histocompatibility complex, class II, DM alpha)
- HLA-DQB2 (major histocompatibility complex, class II, DQ beta 2)
- HLA-DRB1 (major histocompatibility complex, class II, DR beta 1)
- HLA-DRB3 (major histocompatibility complex, class II, DR beta 3)
- HLA-DRB4 (major histocompatibility complex, class II, DR beta 4)
- HLA-H (major histocompatibility complex, class I, H (pseudogene))
- IFNA10 (interferon alpha 10)
- IFNA14 (interferon alpha 14)
- IFNA17 (interferon alpha 17)
- IFNA21 (interferon alpha 21)
- IFNA4 (interferon alpha 4)
- IFNA5 (interferon alpha 5)
- IFNA6 (interferon alpha 6)
- IFNE (interferon epsilon)
- IFNW1 (interferon omega 1)
- IGSF5 (immunoglobulin superfamily member 5)
- ITGA4 (integrin subunit alpha 4)
- ITGB1 (integrin subunit beta 1)
- KALRN (kalirin RhoGEF kinase)
- KAZALD1 (Kazal type serine peptidase inhibitor domain 1)
- KIR3DS1 (killer cell immunoglobulin like receptor, three Ig domains and short cytoplasmic tail 1)
- LILRB1 (leukocyte immunoglobulin like receptor B1)
- LILRB2 (leukocyte immunoglobulin like receptor B2)
- LILRB5 (leukocyte immunoglobulin like receptor B5)
- LRRC24 (leucine rich repeat containing 24)
- LSAMP (limbic system associated membrane protein)
- MERTK (MER proto-oncogene, tyrosine kinase)
- MUSK (muscle associated receptor tyrosine kinase)
- MYBPHL (myosin binding protein H like)
- NRG2 (neuregulin 2)
- PALLD (palladin, cytoskeletal associated protein)
- PDCD5 (programmed cell death 5)
- PDGFRL (platelet derived growth factor receptor like)
- PFAS (phosphoribosylformylglycinamidine synthase)
- PPFIA4 (PPFI scaffold protein A4)
- PPP3CA (protein phosphatase 3 catalytic subunit alpha)
- PPP3CB (protein phosphatase 3 catalytic subunit beta)
- PSG5 (pregnancy specific beta-1-glycoprotein 5)
- RAPH1 (Ras association (RalGDS/AF-6) and pleckstrin homology domains 1)
- ROR2 (ROR family WNT receptor 2)
- SFN (stratifin)
- SIGLEC6 (sialic acid binding Ig like lectin 6)
- SMAD3 (SMAD family member 3)
- SPTBN5 (spectrin beta, non-erythrocytic 5)
- SRC (SRC proto-oncogene, non-receptor tyrosine kinase)
- SRPK2 (SRSF protein kinase 2)
- STAT1 (signal transducer and activator of transcription 1)
- STAT3 (signal transducer and activator of transcription 3)
- TMIGD1 (transmembrane and immunoglobulin domain containing 1)
- TRBC2 (T cell receptor beta constant 2)
- TRDC (T cell receptor delta constant)
- TRGC1 (T cell receptor gamma constant 1)
- TRGC2 (T cell receptor gamma constant 2)
- TRIB3 (tribbles pseudokinase 3)
- TRIP10 (thyroid hormone receptor interactor 10)
- UBC (ubiquitin C)
- UBD (ubiquitin like modifier D)
- UNC13B (unc-13 homolog B)
- VARS1 (valyl-tRNA synthetase 1)
- VCAM1 (vascular cell adhesion molecule 1)
- VCPIP1 (valosin containing protein interacting protein 1)
- VSIG10 (V-set and immunoglobulin domain containing 10)
- YWHAB (tyrosine 3-monooxygenase/tryptophan 5-monooxygenase activation protein beta)
- YWHAE (tyrosine 3-monooxygenase/tryptophan 5-monooxygenase activation protein epsilon)
- YWHAG (tyrosine 3-monooxygenase/tryptophan 5-monooxygenase activation protein gamma)
- YWHAH (tyrosine 3-monooxygenase/tryptophan 5-monooxygenase activation protein eta)
- YWHAQ (tyrosine 3-monooxygenase/tryptophan 5-monooxygenase activation protein theta)
- YWHAZ (tyrosine 3-monooxygenase/tryptophan 5-monooxygenase activation protein zeta)

Set: Variola virus hypothetical protein (gene: B20R)
